transcription coregulator binding
Homo sapiens, Gene Ontology annotations

Binding to a transcription coregulator, a protein involved in regulation of transcription via protein-protein interactions with transcription factors and other transcription regulatory proteins. Cofactors do not bind DNA directly, but rather mediate protein-protein interactions between regulatory transcription factors and the basal transcription machinery.

Identifier: GO:0001221
Parent terms: is a transcription factor binding
Child terms with annotated genes: transcription corepressor binding (51); transcription coactivator binding (54)
Aspect: molecular function
Evidence codes: IBA biological aspect of ancestor; IDA direct assay; IEA electronic annotation; IPI physical interaction; ISS sequence or structural similarity

Genes annotated directly (35):
- CBX3 (chromobox 3): enables, IPI with ADNP PMID:29795351
- CHD4 (chromodomain helicase DNA binding protein 4): enables, IPI with ADNP PMID:29795351
- CHD6 (chromodomain helicase DNA binding protein 6): enables, IPI with UniProtKB:O54968 PMID:16314513
- CREB3 (cAMP responsive element binding protein 3): enables, IPI with UniProtKB:G5EC23 PMID:11711630
- CTBP1 (C-terminal binding protein 1): enables, IBA
- CTBP2 (C-terminal binding protein 2): enables, IBA; IEA
- CTCF (CCCTC-binding factor): enables, IPI with CGGBP1 PMID:31547883
- CTNNB1 (catenin beta 1): enables, ISS (occurs in nucleus; occurs in embryonic stem cell); IEA
- EP300 (EP300 lysine acetyltransferase): enables, IPI with KAT2B PMID:8684459
- ESR1 (estrogen receptor 1): enables, IPI with SMARCD3 PMID:14701856
- FOS (Fos proto-oncogene, AP-1 transcription factor subunit): enables, IPI with UniProtKB:P35639 PMID:10523647
- GATA1 (GATA binding protein 1): enables, IPI with ZFPM1 PMID:12483298; IEA
- GATA2 (GATA binding protein 2): enables, IPI with ZFPM1 PMID:12483298
- HAND1 (heart and neural crest derivatives expressed 1): enables, ISS; IEA
- HDAC2 (histone deacetylase 2): enables, IPI with CIITA PMID:19041327
- HMGA1 (high mobility group AT-hook 1): enables, IDA PMID:10428834
- HNF1B (HNF1 homeobox B): enables, IPI with HDAC1 PMID:15509593; IPI with CREBBP PMID:15509593; IPI with KAT2B PMID:15509593
- LMO2 (LIM domain only 2): enables, IPI with LDB1 PMID:16314316
- MYC (MYC proto-oncogene, bHLH transcription factor): enables, IPI with NUCLEOLIN PMID:15674325; IPI with EP300 PMID:15674325; IPI with PARP10 PMID:15674325; IPI with CREBBP PMID:15674325
- NR1H4 (nuclear receptor subfamily 1 group H member 4): enables, IPI with SMARCD3 PMID:14701856
- NR5A1 (nuclear receptor subfamily 5 group A member 1): enables, IPI with SMARCD3 PMID:14701856; IEA
- NR5A2 (nuclear receptor subfamily 5 group A member 2): enables, IPI with SMARCD3 PMID:14701856; IEA
- PAX6 (paired box 6): enables, ISS; IEA
- PBX1 (PBX homeobox 1): enables, IPI with SMARCD3 PMID:14701856
- PPARG (peroxisome proliferator activated receptor gamma): enables, IPI with SMARCD3 PMID:14701856
- RFX5 (regulatory factor X5): enables, IPI with CIITA (part of positive regulation of MHC class II biosynthetic process) PMID:19041327
- RORA (RAR related orphan receptor A): enables, IPI with SMARCD3 PMID:14701856
- RXRA (retinoid X receptor alpha): enables, IPI with SMARCD3 PMID:14701856
- SMARCA4 (SWI/SNF related BAF chromatin remodeling complex subunit ATPase 4): enables, IPI with SMARCD3 PMID:14701856; IPI with SMARCB1 PMID:22368283
- SMARCD3 (SWI/SNF related BAF chromatin remodeling complex subunit D3): enables, IPI with SMARCA4 PMID:14701856
- SP1 (Sp1 transcription factor): enables, IPI with GATA6 PMID:14988427; IEA
- SREBF1 (sterol regulatory element binding transcription factor 1): enables, IPI with SMARCD3 PMID:14701856
- TWIST1 (twist family bHLH transcription factor 1): enables, ISS (part of negative regulation of transcription by RNA polymerase II; occurs in brown adipose tissue); IEA
- UBE2I (ubiquitin conjugating enzyme E2 I): enables, IPI with TCERG1 PMID:20215116
- ZNF618 (zinc finger protein 618): enables, IPI with UHRF2 PMID:27129234

Genes annotated directly: enables, IEA (8):
- BAIAP2 (BAR/IMD domain containing adaptor protein 2)
- FOXO3 (forkhead box O3)
- FOXP2 (forkhead box P2)
- HNF1A (HNF1 homeobox A)
- JUND (JunD proto-oncogene, AP-1 transcription factor subunit)
- KLF4 (KLF transcription factor 4)
- LHX3 (LIM homeobox 3)
- NFE2L2 (NFE2 like bZIP transcription factor 2)

Further genes annotated to more specific terms (86):
AHR, AR, ATF7, BCL6, BEX1, CCNT2, CDK9, CIT, CNOT2, CREB1, CREBBP, CTNNBIP1, EED, EHMT1, EHMT2, ELOB, ELOC, ENO1, EPAS1, ETS1, EZH2, FAM89B, FLYWCH1, GATA3, GATA4,
GATA6, HAND2, HDAC1, HDAC3, HDAC5, HDAC6, HDGF, HES1, HIF1A, LCOR, LEF1, MAP3K7, MED1, MED25, MED6, MTF2, NEK6, NFKB1, NHLH2, NR1D1, NR4A3, PER1, PER2, PER3, PGR,
PHF1, PHF12, PPARA, PPARD, RARA, RELA, RPL23, RUNX1, RUNX3, SIX1, SIX3, SMAD3, SMAD4, STAT1, STAT6, STK36, SUZ12, TCF7L2, TEAD2, TERT, TFAM, THAP7, THRB, TP53, TP73,
TRAPPC2B, TRERF1, USP11, VGLL4, WIZ, ZBTB16, ZBTB17, ZBTB49, ZBTB7A, ZBTB8A, ZNF644
